# isoliquiritigenin 2'-methyl ether

Organism: Homo sapiens
Source: Harmonizome dataset CTD Gene-Chemical Interactions
Set type: chemical
Association: gene-chemical associations by manual literature curation
Measurement: association by literature curation

Genes (8):
NFE2L2, MAPK8, CDKN1B, HMOX1, TP53, CDKN1A, NFKBIA, RELA

Link: http://ctdbase.org/detail.go?type=chem&acc=C550177
